Gene set: PMC10040131__F7
Species: Homo sapiens
Database: Harmonizome dataset PFOCR Pathway Figure Associations 2024
Description: PHF6 recruits BPTF to promote HIF-dependent pathway and progression in YAP-high breast cancer (Pathway Figure Optical Character Recognition, )
Study: PMC10040131
Link: https://pfocr.wikipathways.org/figures/PMC10040131__F7.html
Set type: pathway
Association: protein-pathway associations extracted from figures in published literature
Measurement: association by literature curation

Genes (7):
AGR2 ANGPTL4 AQP1 BPTF LOX PHF6 VEGFA
